GO term: pyridoxal transmembrane transporter activity
Species: Schizosaccharomyces pombe
Database: Gene Ontology annotations
Description: Enables the transfer of pyridoxal from one side of a membrane to the other. Pyridoxal, 3-hydroxy-5-(hydroxymethyl)-2-methyl-4-pyridinecarboxaldehyde, is one of the vitamin B6 compounds. Pyridoxal, pyridoxamine and pyridoxine are collectively known as vitamin B6, and are efficiently converted to the biologically active form of vitamin B6, pyridoxal phosphate.
Identifier: GO:0031925
Parent terms: is a transmembrane transporter activity
Aspect: molecular function
Evidence codes: IDA direct assay; ISS sequence or structural similarity

Genes annotated directly (2):
- SPOM_SPCC576.17C (pyridoxamine/pyridoxine/pyridoxal transmembrane transporter): enables, ISS
- bsu1 (vitatmin B6 import carrier Bsu1): enables, IDA PMID:15701794
